Organism: Homo sapiens
Source: Rat Genome Database disease ontology annotations
Evidence codes: IAGP association of genotype and phenotype

Genes annotated directly (1):
- AMPD2 (adenosine monophosphate deaminase 2): IAGP from ClinVar; IAGP from OMIM; IAGP from ClinVar PMID:23911318; 3 more

Disease: pontocerebellar hypoplasia type 9
A pontocerebellar hypoplasia that is characterized by progressive microcephaly, spasticity, seizure and brain atrophy, has material basis in autosomal recessive inheritance of mutation in the AMPD2 gene.
Identifier: DOID:0060278
Synonyms: PCH9
Parent terms: is a pontocerebellar hypoplasia
